GO term: ceramide kinase activity
Species: Arabidopsis thaliana
Database: Gene Ontology annotations
Description: Catalysis of the reaction: an N-acylsphing-4-enine + ATP = ADP + an N-acylsphing-4-enine 1-phosphate + H+.
Identifier: GO:0001729
Parent terms: is a lipid kinase activity
Aspect: molecular function
Evidence codes: IBA biological aspect of ancestor; IDA direct assay; IEA electronic annotation

Genes annotated directly (1):
- ACD5 (Diacylglycerol kinase family protein): enables, IDA PMID:14563678; IEA; IBA
